Organism: Rattus norvegicus
Source: miEAA, GO Annotations indirect mature

microRNAs (1):
- rno-miR-21-5p

microRNA set: histone deacetylase inhibitor activity (GO:0046811)
